GO term: palmitoyl hydrolase activity
Species: Dictyostelium discoideum
Database: Gene Ontology annotations
Description: Catalysis of a hydrolase reaction that removes a palmitoyl moiety from some substrate.
Identifier: GO:0098599
Parent terms: is a hydrolase activity
Child terms with annotated genes: palmitoyl-(protein) hydrolase activity (5)
Aspect: molecular function
Evidence codes: IEA electronic annotation

Genes annotated directly (1):
- ppt1 (palmitoyl-protein thioesterase 1): enables, IEA

Further genes annotated to more specific terms (4):
DDB_G0268064, DDB_G0282005, DDB_G0289671, ppt3
